Organism: Arabidopsis thaliana
Source: Gene Ontology annotations
Aspect: molecular function
Evidence codes: IBA biological aspect of ancestor; IDA direct assay; IEA electronic annotation; ISS sequence or structural similarity

Genes annotated directly (4):
- ARD1: enables, IDA PMID:21712381; IEA; IBA; ISS PMID:17144895
- ARD3: enables, IEA; IBA; ISS PMID:17144895
- ATARD2 (RmlC-like cupins superfamily protein): enables, IEA; IBA; ISS PMID:17144895
- ARD4 (RmlC-like cupins superfamily protein): enables, IEA; IBA; ISS PMID:17144895

GO term: acireductone dioxygenase [iron(II)-requiring] activity
Catalysis of the reaction: 1,2-dihydroxy-5-(methylthio)pent-1-en-3-one + O2 = 4-methylthio-2-oxobutanoate + formate + H+.
Identifier: GO:0010309
Synonyms: 1,2-dihydroxy-3-keto-5-methylthiopentene dioxygenase activity; acireductone dioxygenase (Fe2+-requiring) activity
Parent terms: is a oxidoreductase activity, acting on single donors with incorporation of molecular oxygen, incorporation of two atoms of oxygen
